Transcription factor: MYSM1 (Myb like, SWIRM and MPN domains 1)
Species: Homo sapiens
Database: ChEA3 tissue library, retina
Content: genes co-expressed with the factor in samples of this tissue

Co-expressed genes (300):
TUBE1 FNBP4 SREK1 S100PBP CCNL1 SETD5 USP24 WDR27 ZCCHC8 SRSF11 VHL FBXW2 UBXN7 TRIM33 RGS17 YTHDC2 HIP1 GSK3B HP1BP3 SRSF10 FAM76B ZNF605 NR2C2 CELF1 LRCH3
TUT4 UBXN2B ZC3H11A SFPQ ANKRD50 PHF20L1 IL18BP SMG1 MARCHF6 MASP2 ZNF852 ZFC3H1 NKTR TRA2B DNAJC24 SP1 DMTF1 RNPC3 LDLRAD3 CASP2 WDR26 TRIM44 RP11-488L18.4 CCDC14 MED17
LUC7L2 SUPT20H NEK3 ZNF623 CREB5 AGFG1 ZNHIT6 HNRNPH1 STRN RUFY2 RPL32P3 MRE11 FAM117B PLEKHA1 NOL8 RBBP4 RSRP1 FBXO11 RNF214 PNISR PKN2 OSGEP NAA16 U2SURP TCERG1
TRMT13 NSD3 AGO1 AHSA2P ANKHD1 OTUD3 MED23 TSC1 NIPBL PRPF38B PPIP5K2 RBM25 DCAF16 ZNF767P RBM26 ZNF655 MON2 MAP3K7 E2F5 ZNF621 RBM33 SLC25A36 CCT6A3P TMEM181 NHLRC3
FAM13B CEPT1 BMS1P2 TRMT10B NBPF1 EP400 RP11-295P9.13 FOXJ3 DPY19L2P1 NAIP TSSK4 AGAP9 ZNF789 WASH5P EZH2 CHORDC1 PAXIP1 ZFP69B TTC14 BICD1 SLC37A3 MOB1B ZNF589 CCDC93 SRSF12
NSUN6 INTS8 PDS5A NCBP3 PRPF39 USP48 CCNT2 CARD8 DCP1A SENP7 PHACTR4 RAD54L2 USP15 CNOT2 NAA40 YEATS2 PRPF3 NR2C1 TTLL3 POLK TIA1 UBR5 OGT HAUS3 DYNC1LI2
PMS1 DDX18 STAG3 MTF2 TUT7 NCBP1 SOS2 GTF2H2 USP28 AP000347.2 MITD1 RBM48 NRAS TAS2R4 NUP43 TTF2 INO80D MSANTD2 CEP78 MTBP EMSY RSRC2 ZNF354A PRDM10 BMS1P1
WDR19 USP49 CHD1 ZNF587 ZNF117 PAPOLG APAF1 CEP57 TRA2A BCLAF1 CAPRIN2 C1orf52 CBL ZNF713 MTF1 CNOT6 POGZ GPALPP1 CCDC39 EHBP1 AGAP6 FNBP1L CREB1 KLHL23 CPLANE1
SMAD1 UBTD2 MRPS31P5 ZRANB2 N4BP2L2 NFATC2IP PFN1P2 ZKSCAN8 ANAPC4 HNRNPA3 HECTD2 FIGN MED28 PCNX4 NBPF12 RFX7 FOXN2 EML4 ZNF827 NUP160 SH3YL1 SF3B1 ZKSCAN1 CTC-493P15.2 ZNF137P
AGO3 GOLGA6L9 PGAP1 ZNF846 PCF11 MAP4K4 TFDP2 HNRNPDL MLLT10 UBA6 ZMYM6 KANSL1L RCOR3 ZNF140 PRRC2C SP3 UVSSA VASH2 FAM133B KDM2A KCNMB3 SMC5 ADGB ZBTB40 SPEN
PTPN12 MFN1 KPNA1 TNKS ATM FIGNL1 SYT15 LATS1 PDE7A ZNF7 BACH2 RGL4 CEP83 FUBP1 ZNF740 SOS1 UBE2Q2P2 ZNF83 C8orf44 CEP57L1 WRN TTLL7 CCP110 ZFYVE16 KIAA1143
ZFP69 EXOG WSB1 CLK1 ANKRD10 RRN3P1 MSH5 AGAP4 RAB11FIP1P1 CCDC88A R3HDM1 ZNF84 POLR1HASP FBXO25 GPATCH2L CCDC82 ZNF266 HNRNPU TRIM71 FBXO42 ATXN7L1 SETD6 PBRM1 CROCCP3 G2E3
